# ZNF626 (zinc finger protein 626)

Organism: Homo sapiens
Source: ChEA3 tissue library, lymphatic
Content: genes co-expressed with the factor in samples of this tissue

Co-expressed genes (300):
ZNF43, ZNF585A, ZNF708, ZNF141, ZNF493, ZNF525, LRCH3, CTD-2245F17.3, ZNF675, ZNF253, MCPH1, MED28, BPTF, GCC2, TULP4, ZNF28, ZNF765, ZNF737, ZNF506, EPC1, JMJD1C, SMG1, ZNF527, ZNF674, PHC3,
ZNF793, ZNF566, ZC3H6, RP11-10O17.1, ZNF264, ZNF254, DMAC2L, PFN1P2, ZNF383, PUS7L, ZBTB20, ZNF557, ZNF790, ZNF891, FAM47E, DLEU1, ZNF329, TEX9, ABRAXAS1, ZNF100, BACH2, ZNF813, ZNF701, KIAA2012, MAP3K1,
CYB5R5, ITSN2, ZNF714, ZNF573, SLC60A2, ZNF66, ZNF519, SHISAL2A, TUT4, INO80D, RAB3IP, ZNF430, SCAF11, GANC, NIN, MYO9A, ZNF233, ZNF8, ZNF808, CENPC, SCAND2P, USP34, SMG1P1, RBM12B, SP110,
GPATCH2L, POLK, AGO3, CCDC91, MGA, ZNF555, ZSCAN12, FRG1HP, ZNF529, ZNF568, SLCO5A1, TMF1, ZNF551, ZNF583, TET3, ZNF546, ABHD18, MYCBP2, RC3H1, CDK12, METTL16, ZNF791, HLA-DPB2, ZNF660, MRLN,
LRRC74B, UVRAG, DDX6, RCAN3, MORC3, ACOT11, AKAP13, ESCO1, GPR37L1, UTY, STK4, ZNF774, ZNF605, CDC40, ZNF585B, ESR2, ZNF345, ZBTB35, LRIG2, TRIM72, ZNF417, ZNF260, PHLPP2, ZNF800, AFF3,
ALMS1, ZNF44, MPV17L, PPP5D1P, NCOR1, DOCK11, XKR4, KANSL1, SLC35E3, LCOR, CDKL5, RP11-102M11.1, RNF169, CEP350, FAM221A, NCOA3, ZNF670-ZNF695, CSPG4P12, ZNF91, TMEM161B, TAC4, ZNF268, KDM5A, GTF2IP12, HELB,
BRD10, CACNB4, L3MBTL1, ASH1L, MTAP, ZNF826P, WHAMMP3, RP11-58E21.1, RP11-646I6.3, ANKRD12, MEF2C, ZNF148, USP6NL, ERV3-1, PGBD4, ZNF678, ZNF382, BAZ2B, RRN3P3, NPAP1, ALG10B, BICD1, RP5-1021I20.4, RPL7P52, MCM9,
KMT2A, USF3, OLA1P3, RPS6KB1, VPS13B, NCBP3, ERVW-1, LINC01347, PKD2L2, PCDHGA8, TNRC6B, TLK2, ICE2, ZC3H12B, MYLK3, RP11-124L9.2, FBXL20, LRRC37A17P, RHD, RP11-345P4.6, ZNF107, C4orf36, SETD2, C2orf92, RALGPS1,
MAPKAPK5, MLLT10, ZBTB24, ZNF492, SLC9A7, HLA-L, DNASE1, CCDC90B, ZNF440, ZNF544, EFCAB11, STRBP, ZNF776, TCEANC2, LRP2BP, GUSBP2, TRIM38, LRRC37B, ANKRD36C, RSBN1, IKZF3, PIGL, NANOG, HLA-V, PTPN2P1,
KMT2E, SMIM8, HNRNPA1P54, CTD-2311M21.2, RP11-632K20.7, TTN, TMEM154, LNPEP, GPALPP1, DET1, ZNF611, KRABD5, PDE6A, ICE1, NIPBL, TET1, ATP10B, CNTRL, ZNF37A, ZNF407, PHF3, ATP9B, CYSLTR1, WAPL, RP11-568G11.4,
ZNF766, GTF2IP7, C12orf60, ZNF234, DDX50P1, CHD2, ZNF587P1, ANKRD44, LINC02898, SPATA17, ZNF570, SPG11, ZNF621, ZNF785, PXMP4, LRRC37A, IPO5P1, AL356053.1, SLC16A7, AC002400.1, DENND4A, RP11-111M22.2, FLACC1, ZKSCAN3, RP11-12J10.3,
SCIMP, CCDC32, RESF1, C2orf81, WDR93, CSNK1G3, SMAD2, RAD51B, CTD-2562G15.2, ZNF814, BIRC6, TSPAN10, RBM28, ZNF33A, ZNF726, TAB3, VPS13C, RPL21P32, CCDC141, KAT6B, FAM13B, DMXL1, XKR9, DYRK2, PRRC2C
